Gene set: RPE reprogramming, dataset: 2185b5e32d0c3edf0ce0026127b45e7e
Species: Homo sapiens
Database: Enrichr library Enrichr Users Contributed Lists 2020
Set type: gene lists contributed by users
Resource: https://maayanlab.cloud/Enrichr

Genes (81):
GPR137B, TENM4, BAHD1, KLHL32, GADD45G, SPOCK3, CYP26A1, ASCL1, ELMOD3, CRYBA2, KCNG4, PCMTD1, MIB2, ST6GALNAC5, PLEKHM3, EPB41L4A, CCNG2, DNM1, SESN3, CRYAA, AXIN2, AACS, HCFC2, CTTNBP2, DOK5,
TMEM233, YPEL5, B3GAT2, POMT1, PLBD2, CDC14A, BTG1, BMF, MTRF1L, USP49, PAPSS2, FREM1, TTLL9, TESC, KIAA0319, STRA6, CACNA2D1, CRYAB, SLC44A1, MKRN2OS, DOCK2, ANGPTL4, CPEB1, NAPB, GRIFIN,
SLC1A7, GALT, TRPM3, PHF2, DMRT3, LBH, SIK1, GOLGA5, LLGL2, OLFML2B, PLCD4, NREP, DOCK5, COL6A2, KCNJ13, SIMC1, KCTD9, NCKAP5, ST7, ARHGEF3, IFIH1, FSD1L, LRRC56, TMEM132C, MAN2B2,
PKIB, SLC4A7, GPATCH2L, FBXO32, NTRK3, CTNNAL1
